Organism: Mus musculus
Source: miEAA, GO Annotations mature

microRNAs (3):
- mmu-miR-199a-5p
- mmu-miR-199b-5p
- mmu-miR-34a-5p

microRNA set: regulation of connective tissue replacement (GO:1905203)
